# regulation of protein serine/threonine kinase activity (GO:0071900)

Organism: Rattus norvegicus
Source: miEAA, GO Annotations indirect mature

microRNAs (7):
rno-miR-29a-3p, rno-miR-93-5p, rno-miR-200a-3p, rno-miR-34a-5p, rno-miR-9a-5p, rno-miR-138-5p, rno-miR-140-5p
